Organism: Homo sapiens
Source: Gene Ontology annotations
Aspect: molecular function
Evidence codes: IDA direct assay

Genes annotated directly (1):
- FCAR: enables, IDA PMID:25339672

GO term: IgA receptor activity
Combining with an immunoglobulin of an IgA isotype via the Fc region, and transmitting the signal from one side of the membrane to the other to initiate a change in cell activity.
Identifier: GO:0019766
Parent terms: is a immunoglobulin receptor activity
